Organism: Rattus norvegicus
Source: Rat Genome Database disease ontology annotations
Evidence codes: ISO sequence orthology

Genes annotated directly (2):
- Cacna1a (calcium voltage-gated channel subunit alpha1 A): ISO from ClinVar PMID:25741868
- Tsc2 (TSC complex subunit 2): ISO from ClinVar PMID:10205261

Disease: subependymal giant cell astrocytoma
Identifier: DOID:5077
Synonyms: SEGA
Parent terms: is a subependymal glioma
